# HP_PERIVENTRICULAR_HETEROTOPIA

Organism: Homo sapiens
Source: MSigDB 2026.2.Hs, Human Phenotype Ontology

Periventricular heterotopia. A form of gray matter heterotopia were the mislocalized gray matter is typically located periventricularly, also sometimes called subependymal heterotopia. Periventricular means beside the ventricles. This is by far the most common location for heterotopia. Subependymal heterotopia present in a wide array of variations. There can be a small single node or a large number of nodes, can exist on either or both sides of the brain at any point along the higher ventricle margins, can be small or large, single or multiple, and can form a small node or a large wavy or curved mass. [https://orcid.org/0000-0002-0736-9199, PMID:22427329]

Members (45):
CDH2 ERMARD TCP1 TUBA1A ARF1 MAN1B1 NEDD4L ZNF292 C2CD3 ADGRL1 CSGALNACT1 MAST1 PLCH1 APC2 PRORP ZMIZ1 DCHS1 DOT1L KAT8 KAT6B ZEB2 RNU4-2 RTTN TMTC3 KATNB1
NRCAM MAP1B ALDH6A1 MSL2 ANKRD11 CPLANE1 FMR1 CSF1R DHCR7 DHX16 PLK4 ARFGEF2 ZSWIM6 SNAPIN INTS8 PDHB SLC25A24 FLNA FAT4 VPS35L

Exact source: HP:0007165
